Organism: Bos taurus
Source: Gene Ontology annotations
Aspect: cellular component
Evidence codes: IEA electronic annotation

Genes annotated directly (1):
- ADAMTS9 (ADAM metallopeptidase with thrombospondin type 1 motif 9): located in, IEA

GO term: peri-centrosomal recycling endosome
A recycling endosome that is organized around the microtubule organizing center, close to the nucleus. This is the main recycling endosome of most cells. It receives input from the Golgi as well as recycled molecules from early endosomes.
Identifier: GO:0098832
Parent terms: is a recycling endosome
